reproductive process
Caenorhabditis elegans, Gene Ontology annotations

A biological process that directly contributes to the process of producing new individuals by one or two organisms. The new individuals inherit some proportion of their genetic material from the parent or parents.

Identifier: GO:0022414
Parent terms: is a biological_process
Child terms with annotated genes: developmental process involved in reproduction (439); fertilization (26); sexual reproduction (411); multi-organism reproductive process (10); multicellular organismal reproductive process (367); meiotic cell cycle (178); sperm motility (14); meiotic cell cycle process (162)
Aspect: biological process
Further genes annotated only to more specific terms: 714
Evidence codes: IMP mutant phenotype

Genes annotated directly (1):
- pgl-1 (Guanyl-specific ribonuclease pgl-1): involved in, IMP PMID:9741628
